microRNA set: GO0031573 intra s dna damage checkpoint
Species: Homo sapiens
Database: miEAA, miRWalk GO mature

microRNAs (17):
- hsa-miR-1-3p
- hsa-miR-101-3p
- hsa-miR-155-5p
- hsa-miR-15a-5p
- hsa-miR-16-5p
- hsa-miR-17-3p
- hsa-miR-183-5p
- hsa-miR-18a-3p
- hsa-miR-18a-5p
- hsa-miR-21-5p
- hsa-miR-215-5p
- hsa-miR-324-5p
- hsa-miR-361-5p
- hsa-miR-484
- hsa-miR-505-3p
- hsa-miR-615-3p
- hsa-miR-877-3p
